# protein targeting to vacuole (GO:0006623)

Organism: Saccharomyces cerevisiae
Source: YeastEnrichr library GO Biological Process 2018
Set type: genes annotated to a Gene Ontology biological process

Genes (57):
- VPS62 (Vps62p)
- VPS8 (CORVET complex membrane-binding subunit VPS8)
- VPS41 (Vps41p)
- GID10 (Gid10p)
- APL6 (AP-3 complex subunit beta)
- VID24 (glucose-induced degradation complex subunit VID24)
- MVP1 (Mvp1p)
- VPS16 (tethering complex subunit VPS16)
- YPP1 (Ypp1p)
- BSD2 (Bsd2p)
- DID2 (Did2p)
- VTH2 (signal sequence-binding protein)
- ROY1 (Roy1p)
- SNF8 (ESCRT-II subunit protein SNF8)
- VPS25 (ESCRT-II subunit protein VPS25)
- MON1 (guanine nucleotide exchange factor MON1)
- MVB12 (ubiquitin-binding ESCRT-I subunit protein MVB12)
- PEP1 (type I sorting receptor)
- APL5 (Apl5p)
- VPS3 (CORVET complex subunit VPS3)
- VPS73 (putative sugar transporter)
- STP22 (ubiquitin-binding ESCRT-I subunit protein STP22)
- VPS64 (Vps64p)
- SPL2 (Spl2p)
- VPS51 (Vps51p)
- VPS13 (membrane morphogenesis protein VPS13)
- VPS70 (putative zinc metalloprotease)
- ATG34 (Atg34p)
- ATG13 (serine/threonine protein kinase regulatory subunit ATG13)
- VPS33 (tethering complex ATP-binding subunit VPS33)
- APS3 (Aps3p)
- VPS63 (Vps63p)
- YPT53 (Rab family GTPase YPT53)
- VPS27 (ESCRT-0 subunit protein VPS27)
- SNX4 (Snx4p)
- BOR1 (Bor1p)
- VPS45 (Vps45p)
- VTI1 (v-SNARE protein VTI1)
- VPS1 (dynamin-like GTPase VPS1)
- VPS15 (ubiquitin-binding serine/threonine protein kinase VPS15)
- CCZ1 (Ccz1p)
- ATG8 (ubiquitin-like protein ATG8)
- VPS9 (guanine nucleotide exchange factor VPS9)
- VPS68 (Vps68p)
- YPT52 (Rab family GTPase YPT52)
- SRN2 (ESCRT-I subunit protein SRN2)
- MON2 (Mon2p)
- VPS71 (Vps71p)
- HSE1 (ESCRT-0 subunit protein HSE1)
- VMA3 (H(+)-transporting V0 sector ATPase subunit c)
- ARL1 (Arf family GTPase ARL1)
- APM3 (Apm3p)
- LOA1 (lysophosphatidic acid acyltransferase LOA1)
- VPS21 (Rab family GTPase VPS21)
- VPS36 (ESCRT-II subunit protein VPS36)
- BOS1 (Bos1p)
- VPS28 (ESCRT-I subunit protein VPS28)
